# common variable immunodeficiency

Organism: Rattus norvegicus
Source: Rat Genome Database disease ontology annotations
Evidence codes: ISO sequence orthology; ISS sequence or structural similarity

An agammaglobulinemia that is characterized by low Ig levels with phenotypically normal B cells that can proliferate but do not develop into Ig-producing cells and that results in insufficient production of antibodies needed to respond to exposure of pathogens.

Genes annotated directly (16):
- Cd19 (CD19 molecule): ISO from CTD PMID:16672701
- Cd40lg (CD40 ligand): ISO from ClinVar PMID:25741868
- Dclre1c (DNA cross-link repair 1C): ISO PMID:26476407
- Fcgr2a (Fc gamma receptor 2A): ISO PMID:17900300
- Icos (inducible T-cell co-stimulator): ISO from CTD; ISS from MouseDO
- Ikbkg (inhibitor of nuclear factor kappa B kinase regulatory subunit gamma): ISO from ClinVar PMID:15229184
- Il21r (interleukin 21 receptor): ISO PMID:18254984
- Mbl2 (mannose binding lectin 2): ISO PMID:10652157
- Nfkb1 (nuclear factor kappa B subunit 1): ISO from CTD; ISO from ClinVar PMID:25741868
- Nfkb2 (nuclear factor kappa B subunit 2): ISO from CTD; ISS from MouseDO
- Pecam1 (platelet and endothelial cell adhesion molecule 1): ISO PMID:22697005
- Rag2 (recombination activating 2): ISO from ClinVar PMID:25741868
- RT1-Bb (RT1 class II, locus Bb): ISO PMID:10361244
- Tnfrsf13b (TNF receptor superfamily member 13B): ISO from CTD; ISO from ClinVar PMID:16007086
- Tnfsf12 (TNF superfamily member 12): ISO from ClinVar PMID:25741868
- Ttc7a (tetratricopeptide repeat domain 7A): ISO from ClinVar PMID:17576681

Genes annotated directly: ISO from CTD (6):
Cd81, Cr2, Ikzf1, Il21, Ms4a1, Tnfrsf13c

Further genes annotated to more specific terms (11):
- Crb2 (crumbs cell polarity complex component 2)
- Irf2bp2 (interferon regulatory factor 2 binding protein 2)
- Lrba (LPS responsive beige-like anchor protein)
- Myo9a (myosin IXA)
- Nfkbid (NFKB inhibitor delta)
- Pik3ca (phosphatidylinositol-4,5-bisphosphate 3-kinase, catalytic subunit alpha)
- Prkcd (protein kinase C, delta)
- Ret (ret proto-oncogene)
- Rhog (ras homolog family member G)
- Sash3 (SAM and SH3 domain containing 3)
- Sec61a1 (SEC61 translocon subunit alpha 1)

Identifier: DOID:12177
Synonyms: acquired agammaglobulinemia; acquired hypogammaglobulinemia; common variable agammaglobulinemia; common variable hypogammaglobulinemia; common variable immune deficiency; common variable immunodeficiencies
Parent terms: is a agammaglobulinemia
Child terms with annotated genes: common variable immunodeficiency 1 (3); common variable immunodeficiency 2 (2); common variable immunodeficiency 3 (1); common variable immunodeficiency 4 (1); common variable immunodeficiency 5 (1); common variable immunodeficiency 6 (1); common variable immunodeficiency 7 (2); common variable immunodeficiency 8 (1); common variable immunodeficiency 10 (2); common variable immunodeficiency 11 (1); common variable immunodeficiency 12 (2); common variable immunodeficiency 13 (1); common variable immunodeficiency 14 (1); autoimmune lymphoproliferative syndrome type 3 (1); Common Variable Immunodeficiency 15 (6)
